Organism: Arabidopsis thaliana
Source: Gene Ontology annotations
Aspect: molecular function
Evidence codes: IBA biological aspect of ancestor; IDA direct assay; IEA electronic annotation; IGI genetic interaction

Genes annotated directly (6):
- AT3G30841: enables, IEA
- AT4G09520: enables, IEA
- AT1G22170: enables, IEA; IBA
- iPGAM1: enables, IGI with iPGAM2 PMID:21813794; IGI with UniProtKB:Q9M9K1 PMID:21813794; IEA; IBA
- PGM: enables, IEA; IBA
- iPGAM2: enables, IGI with iPGAM1 PMID:21813794; IEA; IBA

Shown not to apply (1):
- AT3G05170: enables, IDA PMID:15737980

GO term: phosphoglycerate mutase activity
Catalysis of the reaction: (2R)-2-phosphoglycerate = (2R)-3-phosphoglycerate.
Identifier: GO:0004619
Synonyms: PGM
Parent terms: is a intramolecular phosphotransferase activity
